# regulation of cell cycle process (GO:0010564)

Organism: Rattus norvegicus
Source: miEAA, GO Annotations indirect mature

microRNAs (4):
- rno-let-7d-3p
- rno-let-7a-5p
- rno-miR-101a-3p
- rno-miR-18a-5p
